mmu-miR-297b-3p
Mus musculus, DIANA-TarBase v9

Targets supported by HITS-CLIP (1):
- Insr (insulin receptor)
